GO term: hormonal regulation of the force of heart contraction
Species: Homo sapiens
Database: Gene Ontology annotations
Description: The process in which the hormones modulates the force of heart muscle contraction. A hormone is one of a group of substances formed in very small amounts in one specialized organ or group of cells and carried (sometimes in the bloodstream) to another organ or group of cells, in the same organism, upon which they have a specific regulatory action.
Identifier: GO:0003058
Synonyms: hormonal cardiac inotropy
Parent terms: is a regulation of the force of heart contraction by chemical signal
Aspect: biological process
Evidence codes: TAS traceable author statement

Genes annotated directly (1):
- EDN2 (endothelin 2): involved in, TAS PMID:1652300
